Organism: Sus scrofa
Source: Gene Ontology annotations
Aspect: cellular component
Evidence codes: IBA biological aspect of ancestor; IEA electronic annotation

Genes annotated directly (2):
- PSMC3IP (PSMC3 interacting protein): is active in, IBA
- RAD50 (RAD50 double strand break repair protein): is active in, IBA

Genes annotated directly: located in, IEA (26):
- BRD4 (bromodomain containing 4)
- CCNB1IP1 (cyclin B1 interacting protein 1)
- CDX2 (caudal type homeobox 2)
- CHEK1 (checkpoint kinase 1)
- CHMP1A (charged multivesicular body protein 1A)
- DNMT3L (DNA methyltransferase 3 like)
- H2AX (H2A.X variant histone)
- HORMAD1 (HORMA domain containing 1)
- LRPPRC (leucine rich pentatricopeptide repeat containing)
- MSH4 (mutS homolog 4)
- NCAPG2 (non-SMC condensin II complex subunit G2)
- NEK2 (NIMA related kinase 2)
- NOL6 (nucleolar protein 6)
- RAD21 (RAD21 cohesin complex component)
- RCC1 (regulator of chromosome condensation 1)
- REC8 (REC8 meiotic recombination protein)
- RPA1 (replication protein A1)
- RRS1 (ribosome biogenesis regulator 1 homolog)
- SMC1B (structural maintenance of chromosomes 1B)
- SMC2 (structural maintenance of chromosomes 2)
- SMC4 (structural maintenance of chromosomes 4)
- STAG3 (STAG3 cohesin complex component)
- SYCP1 (synaptonemal complex protein 1)
- TEX11 (testis expressed 11)
- TOPBP1 (DNA topoisomerase II binding protein 1)
- TUBG2 (tubulin gamma 2)

Genes annotated directly: is active in, IBA | located in, IEA (4):
BRCA1, DMC1, IHO1, SHOC1

Further genes annotated to more specific terms (23):
FKBP6, RAD1, SYCP2L, PLK1, WAPL, KASH5, RAD9A, MEI4, SYCE1, RAD9B, C1H14orf39, HORMAD2, SYCE3, SYCE2, BRCA2, TEX12, SYCP2, A0A5G2R093, SYCE1L, SYCP3, SMC3, BLM, HUS1

GO term: condensed nuclear chromosome
A highly compacted molecule of DNA and associated proteins resulting in a cytologically distinct nuclear chromosome.
Identifier: GO:0000794
Parent terms: is a nuclear chromosome; is a condensed chromosome
Child terms with annotated genes: recombination nodule (1); checkpoint clamp complex (4); synaptonemal structure (30)
